Organism: Homo sapiens
Source: singleCellBase
Tissue: Kidney

Markers, PMID 31303547 (2):
- HOXD11 (homeobox D11)
- WT1 (WT1 transcription factor)

Cell type: Nephrogenic intermediate mesoderm, Kidney
Papers: Generation of Human PSC-Derived Kidney Organoids with Patterned Nephron Segments and a De Novo Vascular Network
